Organism: Homo sapiens
Source: Enrichr library lncHUB lncRNA Co-Expression
Set type: genes whose expression correlates most with the named gene across public RNA-seq samples
Resource: https://amp.pharm.mssm.edu/lnchub/

Genes (100):
A1BG, ABCC6, ABCG5, ABCG8, ACAA1, ACBD4, ACOX2, ACSM5, ADH1A, ADH6, AGXT, ALB, AMBP, ANG, ANGPTL3, APOC1, APOC3, APOC4, ARID3C, ASGR1, ASPDH, C8A, C8B, CA5A, CCL16,
CFHR2, CPB2, CPN2, CYP8B1, DCXR, DLEC1, F10, F12, F2, F7, FTCD, FUOM, GALT, GAMT, GCKR, GLYCTK, GPT, HAAO, HAGH, HAO1, HMGCL, HPX, HSD17B8, IL27, ITIH1,
ITIH4, KLKB1, LIME1, MASP2, MAT1A, MGMT, MLXIPL, MST1, MTARC2, MTHFS, NAGS, NR1I3, OCEL1, OTC, OXER1, PCK2, PCYT2, PECR, PFKFB1, PIPOX, PLGLB1, PON1, POR, PROC, PROZ,
PXMP2, RBP4, RDH16, RGN, RIDA, RTP3, SAA4, SARDH, SERPINA4, SERPINC1, SERPIND1, SERPINF2, SLC25A42, SLC27A5, SLC2A2, SLC38A3, SMLR1, SPRYD4, ST20-MTHFS, SULT1A2, TFR2, TMEM205, UPB1, UROC1, ZGPAT

Gene set: OGFR-AS1
